Organism: Canis lupus familiaris
Source: Gene Ontology annotations
Aspect: molecular function
Evidence codes: IBA biological aspect of ancestor

Genes annotated directly (1):
- SLC25A29 (solute carrier family 25 member 29): enables, IBA

GO term: high-affinity lysine transmembrane transporter activity
Enables the transfer of lysine from one side of a membrane to the other. In high-affinity transport the transporter is able to bind the solute even if it is only present at very low concentrations.
Identifier: GO:0005292
Synonyms: high affinity lysine transmembrane transporter activity
Parent terms: is a high-affinity basic amino acid transmembrane transporter activity; is a L-lysine transmembrane transporter activity
